Gene set: argentine hemorrhagic fever
Species: Homo sapiens
Database: Harmonizome dataset DISEASES Text-mining Gene-Disease Association Evidence Scores
Description: A viral infectious disease that is a hemorrhagic fever, has_material_basis_in Junin virus, which is transmitted_by rodent, Calomys musculinus. The infection has_symptom fever, has_symptom fatigue, has_symptom malaise, has_symptom leukopenia, has_symptom thrombocytopenia, and has_symptom hemorrhagic manifestations. (Human Disease Ontology, DOID_0050194)
Set type: disease
Association: gene-disease associations from automated text-mining of biomedical literature
Measurement: association by text-mining

Genes (30):
TMBIM4, GUK1, GP2, RIGI, TSG101, CCL1, F8, IRF7, TLR1, THPO, TLR2, TFRC, F3, F5, IFNG, CD55, SERPINA1, JUN, ERVW-1, SERPINF2, GOT1, IFNA1, GOT2, VWF, TNF,
CALM3, CALM2, CALM1, STAT1, EPO
